Organism: Drosophila melanogaster
Source: Gene Ontology annotations
Aspect: biological process
Evidence codes: IMP mutant phenotype

Genes annotated directly (3):
- Rab39 (Rab39): involved in, IMP (has input CG3376; causally upstream of liquid clearance, open tracheal system) PMID:37992718
- Syt1 (Synaptotagmin 1): involved in, IMP PMID:37992718
- Syx1A (Syntaxin 1A): involved in, IMP (has input CG3376; causally upstream of liquid clearance, open tracheal system) PMID:37992718

GO term: secretion of lysosomal enzymes
The controlled release of lysosomal enzymes by a cell.
Identifier: GO:0033299
Parent terms: is a protein secretion
